Organism: Homo sapiens
Source: Alliance of Genome Resources disease annotations
Evidence codes: IAGP association of genotype and phenotype

Associated genes (1):
- SLC10A1 (solute carrier family 10 member 1): implicated, IAGP

Disease: familial hypercholanemia 2
A steroid inherited metabolic disorder characterized by persistently increased plasma levels of conjugated bile salts apparent from infancy that has material basis in homozygous or compound heterozygous mutation in the SLC10A1 gene on chromosome 14q24.
Identifier: DOID:0061182
Synonyms: FHCA2; NTCP deficiency; SLC10A1-RELATED CONDITION
Parent terms: is a autosomal recessive disease; is a Familial Hypercholanemia
